Vespa basalis: curated Gene Ontology annotations
Source: UniProt-GOA
Evidence codes: EXP inferred from experiment

extracellular region (cellular component, GO:0005576)
- A0A0M3KKW3 (Phospholipase A1): located in, EXP PMID:7687388
- P21654 (Mastoparan-B): located in, EXP PMID:2006909
